Gene class: Elevated expression in Large ducts (cell type (protein)) (part 2 of 2)
Species: Homo sapiens
Database: Human Protein Atlas

Genes, continued:
- DHRS2: (cell type enriched, 215574084.4 Intensity)
- SLC29A2: (group enriched, 134023.8 Intensity)
- POLR3D: (cell type enriched, 5861463.7 Intensity)
- THADA (THADA armadillo repeat containing): (cell type enhanced, 1108413.2 Intensity)
- PROSER2: (cell type enhanced, 216643.6 Intensity)
- PIGBOS1: (cell type enhanced, 23292672.1 Intensity)
- EPB41L4B: (cell type enhanced, 8547028.5 Intensity)
- ZBTB21: (cell type enriched, 112460.6 Intensity)
- MYO5C: (cell type enhanced, 17738593.6 Intensity)
- GDPD3: (group enriched, 7201123.5 Intensity)
- ADCK2: (group enriched, 4767.5 Intensity)
- EHF: (group enriched, 2871937.6 Intensity)
- MNMIP1: (group enriched, 196073.9 Intensity)
- RCBTB2: (cell type enhanced, 337242.2 Intensity)
- ZNHIT6: (group enriched, 91130.1 Intensity)
- AXDND1: (group enriched, 944783.7 Intensity)
- ANO10: (group enriched, 5633948.8 Intensity)
- BCL2L2-PABPN1: (cell type enhanced, 3675432.6 Intensity)
- GNA15: (group enriched, 922302.6 Intensity)
- ABHD3: (group enriched, 252774.6 Intensity)
- RND3: (cell type enriched, 1085276.0 Intensity)
- PRKAB1: (cell type enhanced, 8999248.3 Intensity)
- ZXDA: (cell type enriched, 5582204.2 Intensity)
- SGIP1 (SH3GL interacting endocytic adaptor 1): (group enriched, 47957837.3 Intensity)
- DCBLD2: (group enriched, 62550.8 Intensity)
- MBOAT1: (group enriched, 303795.4 Intensity)
- TEFM: (cell type enhanced, 5050907.9 Intensity)
- SLC9A1: (cell type enhanced, 12228584.9 Intensity)
- MAF1: (cell type enhanced, 458475.5 Intensity)
- PIGW (phosphatidylinositol glycan anchor biosynthesis class W): (group enriched, 498921.8 Intensity)
- MTUS1 (microtubule associated scaffold protein 1): (cell type enhanced, 7066175.9 Intensity)
- LRTOMT: (cell type enhanced, 164357.3 Intensity)
- DIABLO: (cell type enhanced, 476509657.6 Intensity)
- MTRF1L: (cell type enhanced, 533461.3 Intensity)
- KRT19: (cell type enriched, 8369207249.3 Intensity)
- NQO1: (group enriched, 50659839.2 Intensity)
- NOC4L: (cell type enhanced, 2279195.1 Intensity)
- ARMCX6: (cell type enriched, 296455.4 Intensity)
- KLHL25 (kelch like family member 25): (group enriched, 5754.0 Intensity)
- CKMT1B: (cell type enhanced, 512840733.0 Intensity)
- DRC3: (group enriched, 3192664.2 Intensity)
- MVB12A: (group enriched, 170929.2 Intensity)
- NSUN3: (group enriched, 138108.8 Intensity)
- PRR4 (proline rich 4): (cell type enhanced, 3705344.5 Intensity)
- FOXO3: (cell type enhanced, 655704.4 Intensity)
- LIPT1: (group enriched, 1169317.0 Intensity)
- SREBF1: (group enriched, 24486.5 Intensity)
- MRPL23: (cell type enhanced, 20581295.0 Intensity)
- ALDH1A3: (cell type enriched, 7470271.2 Intensity)
- TIGD5: (cell type enriched, 13463.4 Intensity)
- NMD3: (cell type enhanced, 2329801.5 Intensity)
- KLHL11: (cell type enhanced, 145532.0 Intensity)
- NUDT19: (cell type enhanced, 58369901.5 Intensity)
- TRIM16: (cell type enhanced, 6006826.6 Intensity)
- FAM227A: (group enriched, 1077890.8 Intensity)
- SLC12A7: (cell type enhanced, 5847294.5 Intensity)
- C16orf89: (group enriched, 792499.7 Intensity)
- MPP7: (cell type enhanced, 9824003.1 Intensity)
- MRPL34: (cell type enhanced, 3574865.5 Intensity)
- IGLV2-18: (group enriched, 32567.4 Intensity)
- FSD1L: (group enriched, 4271908.6 Intensity)
- SCGB2A1: (group enriched, 86248.5 Intensity)
- PAX9: (cell type enriched, 13658629.5 Intensity)
- PLA2G4F: (group enriched, 12958323.9 Intensity)
- PTPN4: (group enriched, 384356.3 Intensity)
- JOSD1: (cell type enhanced, 179828.1 Intensity)
- SCNN1A: (cell type enriched, 3209975.3 Intensity)
- SEPHS2: (group enriched, 3425864.8 Intensity)
- HTN3: (cell type enriched, 256394.2 Intensity)
- TFB1M (transcription factor B1, mitochondrial): (cell type enhanced, 4477416.4 Intensity)
- PRH2: (cell type enriched, 209700657.6 Intensity)
- TPTE: (cell type enriched, 184021.1 Intensity)
- HSCB: (cell type enhanced, 2843841.8 Intensity)
- PRMT2IP: (group enriched, 166153.9 Intensity)
- TMEM167B: (cell type enhanced, 420124.8 Intensity)
- ARID5A: (cell type enriched, 483842.9 Intensity)
- RHPN2: (cell type enhanced, 6743460.6 Intensity)
- CEP57: (group enriched, 851571.7 Intensity)
- TUBA4B: (group enriched, 50687347.8 Intensity)
- SLC2A10: (group enriched, 462973.9 Intensity)
- PRR15L: (cell type enhanced, 41457.9 Intensity)
- COA1: (group enriched, 319181.7 Intensity)
- NBR1 (NBR1 autophagy cargo receptor): (cell type enhanced, 1507153.9 Intensity)
- ECI1: (cell type enhanced, 424860274.6 Intensity)
- EEF1AKMT2: (group enriched, 269161.9 Intensity)
- PYGB (glycogen phosphorylase B): (cell type enhanced, 735081522.9 Intensity)
- SMDT1: (group enriched, 16814.0 Intensity)
- LDAF1: (group enriched, 2806237.0 Intensity)
- MMP15: (cell type enhanced, 711256.5 Intensity)
- SMR3B: (cell type enriched, 10983414.7 Intensity)
- GSTM5: (cell type enhanced, 14497156.6 Intensity)
- COL7A1: (group enriched, 37529313.4 Intensity)
- LPAR5 (lysophosphatidic acid receptor 5): (cell type enriched, 4873.9 Intensity)
- PTRH1: (cell type enhanced, 26836169.4 Intensity)
- ATP1A1 (ATPase Na+/K+ transporting subunit alpha 1): (cell type enhanced, 4535815991.6 Intensity)
- GTPBP2: (cell type enriched, 1169746.4 Intensity)
- SLC37A3: (cell type enriched, 96129.8 Intensity)
- ABHD11 (abhydrolase domain containing 11): (cell type enhanced, 161739945.0 Intensity)
- FAM167A: (group enriched, 627790.1 Intensity)
- WNT5B: (cell type enriched, 7086.7 Intensity)
- MRPL13: (cell type enhanced, 122804850.3 Intensity)
- AP5M1: (cell type enhanced, 418074.7 Intensity)
- TMCC1: (cell type enriched, 454612.8 Intensity)
- ACOT11: (cell type enhanced, 19067738.4 Intensity)
- ATP1A2: (cell type enhanced, 150339266.2 Intensity)
- SEMA4C: (cell type enhanced, 631754.8 Intensity)
- NOXO1: (cell type enriched, 3712.5 Intensity)
- DDB2: (cell type enhanced, 3025148.8 Intensity)
- MMP24OS: (cell type enhanced, 9043244.8 Intensity)
- MRPL48: (cell type enhanced, 10671196.0 Intensity)
- PHLDA1: (group enriched, 696470.7 Intensity)
- PRSS8: (cell type enriched, 569684.0 Intensity)
- CKMT1A: (cell type enhanced, 512840733.0 Intensity)
- NOS1: (cell type enhanced, 23648503.3 Intensity)
- CHCHD4: (cell type enhanced, 3024101.0 Intensity)
- NGRN: (group enriched, 113017.0 Intensity)
- ERMP1: (cell type enhanced, 186586949.0 Intensity)
- DNAH1: (group enriched, 12205652.8 Intensity)
- HIRA: (cell type enhanced, 2401299.8 Intensity)
- ITFG2: (cell type enhanced, 101226.4 Intensity)
- CST4: (cell type enriched, 7174551.3 Intensity)
- IHH: (group enriched, 261974.9 Intensity)
- RHBDL2: (cell type enriched, 6126.0 Intensity)
- DOP1B: (group enriched, 22944105.4 Intensity)
- TTC7A (tetratricopeptide repeat domain 7A): (cell type enhanced, 1365581.5 Intensity)
- PPTC7 (protein phosphatase targeting COQ7): (cell type enhanced, 5383888.3 Intensity)
- NUDT4B: (cell type enhanced, 892198.0 Intensity)
- TRMT2B: (group enriched, 1413567.7 Intensity)
- WASF3: (group enriched, 376889.5 Intensity)
- ELAC1: (cell type enriched, 1338424.5 Intensity)
- MRPL57: (group enriched, 167534.0 Intensity)
- GADD45GIP1: (group enriched, 1208366.3 Intensity)
- ANGPTL1 (angiopoietin like 1): (group enriched, 37332.3 Intensity)
- MALSU1: (cell type enhanced, 335642.5 Intensity)
- TMPRSS11E (transmembrane serine protease 11E): (cell type enriched, 1052403.5 Intensity)
- TMEM106B: (cell type enhanced, 1066330.2 Intensity)
- BSPRY: (cell type enriched, 4445057.3 Intensity)
- AKAP11: (cell type enhanced, 3133535.4 Intensity)
- SLC25A12: (cell type enhanced, 713959700.8 Intensity)
- ANKRD13A: (cell type enhanced, 10640159.6 Intensity)
- C5orf63: (group enriched, 69378.4 Intensity)
- TPD52L1: (cell type enhanced, 13022154.6 Intensity)
- MAP2K5: (cell type enhanced, 505507.0 Intensity)
- HSD11B2 (hydroxysteroid 11-beta dehydrogenase 2): (group enriched, 330878270.2 Intensity)
- PIK3R3: (group enriched, 88937.5 Intensity)
- PIGX: (group enriched, 138307.0 Intensity)
- HIGD2A: (group enriched, 102889.5 Intensity)
- CHIC2: (group enriched, 84398.9 Intensity)
- IGKV1-27: (cell type enriched, 178391.4 Intensity)
- ZNF461: (group enriched, 11613.1 Intensity)
- MRPL37: (cell type enhanced, 26964035.6 Intensity)
- CCDC125: (cell type enriched, 377380.2 Intensity)
- NUDT15: (cell type enhanced, 158048.4 Intensity)
- MTG1 (mitochondrial ribosome associated GTPase 1): (cell type enhanced, 2182031.2 Intensity)
- KRT72: (group enriched, 22777584.2 Intensity)
- RTN4IP1: (group enriched, 6801206.2 Intensity)
- NR1H2 (nuclear receptor subfamily 1 group H member 2): (cell type enhanced, 175868.6 Intensity)
- DDX28: (cell type enhanced, 8035415.1 Intensity)
- FUT2: (cell type enriched, 5275745.6 Intensity)
- ZNF541: (cell type enriched, 190313.3 Intensity)
- YIF1B: (cell type enhanced, 1926680.7 Intensity)
- ARHGEF3: (cell type enhanced, 62743.1 Intensity)
- CCDC126: (cell type enhanced, 247006.8 Intensity)
- DSG2: (cell type enhanced, 175814148.7 Intensity)
- COX15: (cell type enhanced, 861526.9 Intensity)
- TLCD1: (group enriched, 3521.0 Intensity)
- IFI30: (group enriched, 306765.9 Intensity)
- ZNF385A: (group enriched, 665990.2 Intensity)
- RPUSD3: (cell type enhanced, 503919.6 Intensity)
- KRT20: (cell type enriched, 308208.7 Intensity)
- KRT18: (cell type enhanced, 4775796010.3 Intensity)
- MRPL9: (cell type enhanced, 8869124.1 Intensity)
- SREBF2: (cell type enhanced, 3991144.3 Intensity)
- ST6GALNAC1: (cell type enriched, 577980.2 Intensity)
- ABTB2: (group enriched, 1622631.2 Intensity)
- JMY: (cell type enhanced, 519455.4 Intensity)
- SACK1E: (group enriched, 35845.2 Intensity)
- OXNAD1: (cell type enhanced, 1787585.0 Intensity)
- TEC: (cell type enhanced, 428627.6 Intensity)
- CHST9: (group enriched, 1073669.9 Intensity)
- IQGAP2: (cell type enhanced, 789055579.2 Intensity)
- CHRM3: (group enriched, 82207.9 Intensity)
- ATG14: (cell type enhanced, 58641.2 Intensity)
- IGLV5-52: (cell type enriched, 1775980.7 Intensity)
- ABHD18: (cell type enhanced, 735415.5 Intensity)
- NSUN6: (cell type enhanced, 2220170.8 Intensity)
- GCSH: (group enriched, 831883.5 Intensity)
- SLC25A35: (cell type enhanced, 6615234.4 Intensity)
- MRPL22: (cell type enhanced, 12697847.2 Intensity)
- TNFSF10: (cell type enhanced, 2065342.6 Intensity)
- LCAT: (cell type enhanced, 2237716.3 Intensity)
- LRP1B (LDL receptor related protein 1B): (cell type enhanced, 6737275.5 Intensity)
- PRPH: (cell type enhanced, 6278929.9 Intensity)
- UQCC3: (cell type enhanced, 3800751.3 Intensity)
- CLK4 (CDC like kinase 4): (group enriched, 149779.5 Intensity)
- TRPV4: (cell type enhanced, 3088193.7 Intensity)
- DET1: (cell type enriched, 2533333.5 Intensity)
- EYA2: (group enriched, 288172.2 Intensity)
- PITX1: (cell type enriched, 148950.8 Intensity)
- GFOD1: (group enriched, 11384192.5 Intensity)
- AQP5: (cell type enriched, 274774.1 Intensity)
- PEX12: (cell type enhanced, 292837.0 Intensity)
- DTX2: (group enriched, 594540.2 Intensity)
- MOB1B (MOB kinase activator 1B): (group enriched, 6964889.6 Intensity)
- PEX13: (group enriched, 122734.8 Intensity)
- EML2: (cell type enhanced, 80112950.1 Intensity)
- XYLT1: (cell type enhanced, 47413.9 Intensity)
- SI: (cell type enriched, 520034.4 Intensity)
- AP1M2: (cell type enhanced, 10841794.3 Intensity)
- MLPH: (cell type enhanced, 672567.0 Intensity)
- RBMS2: (group enriched, 45977.9 Intensity)
- TFCP2L1 (transcription factor CP2 like 1): (cell type enhanced, 5364438.5 Intensity)
- TAB2: (group enriched, 1999.0 Intensity)
- ARHGEF40: (cell type enhanced, 6776610.1 Intensity)
- CALML3: (group enriched, 80437287.7 Intensity)
- TMEM94: (cell type enhanced, 819402.9 Intensity)
- DCTPP1: (cell type enhanced, 6702380.1 Intensity)
- CHP1: (cell type enhanced, 37706850.8 Intensity)
- SLC39A1: (group enriched, 137836.5 Intensity)
- COLGALT2: (group enriched, 306528.1 Intensity)
- KIAA1217 (KIAA1217): (cell type enhanced, 42383885.3 Intensity)
- FDCSP: (cell type enriched, 101596.2 Intensity)
- TGFB2: (group enriched, 58741.5 Intensity)
- HTD2: (group enriched, 39163.2 Intensity)
- S100A2: (group enriched, 3736687.2 Intensity)
- KCTD10: (group enriched, 32572.8 Intensity)
- C1orf50: (group enriched, 1717130.2 Intensity)
- MRPL12: (cell type enhanced, 39718613.8 Intensity)
- PIP5KL1: (group enriched, 282631.8 Intensity)
- ETV6: (cell type enriched, 16328655.1 Intensity)
- PKP2: (group enriched, 142099029.8 Intensity)
- TBC1D16: (cell type enhanced, 222194.3 Intensity)
- RDH13: (group enriched, 33165254.4 Intensity)
- RAB25: (cell type enhanced, 99181981.5 Intensity)
- PWWP3A (PWWP domain containing 3A, DNA repair factor): (group enriched, 1987048.7 Intensity)
- GTPBP8: (cell type enhanced, 1956092.1 Intensity)
- LIAS: (group enriched, 1783751.9 Intensity)
- MEIS1: (group enriched, 1500126.6 Intensity)
- PNPLA4: (cell type enhanced, 4430310.6 Intensity)
- MUC7: (cell type enriched, 8216395.9 Intensity)
- TRPM4: (group enriched, 10100283.5 Intensity)
- OSBPL5 (oxysterol binding protein like 5): (cell type enhanced, 1542628.5 Intensity)
- RHBDF1: (group enriched, 52504.2 Intensity)
- ANKMY2: (cell type enhanced, 967613.2 Intensity)
- ZNF486: (cell type enriched, 23461.9 Intensity)
- DNAJC4: (cell type enriched, 5876999.0 Intensity)
- PRIMPOL: (cell type enriched, 1087267.9 Intensity)
- ATRAID: (cell type enriched, 6037135.9 Intensity)
- DTX4: (group enriched, 298978.5 Intensity)
- FXYD2: (group enriched, 77918028.9 Intensity)
- TCF7L2 (transcription factor 7 like 2): (cell type enriched, 44114.8 Intensity)
- BOLA3: (group enriched, 1619114.1 Intensity)
- FAM3D (FAM3 metabolism regulating signaling molecule D): (group enriched, 560687.0 Intensity)
- CCDC178: (cell type enriched, 828506.9 Intensity)
- ZFHX4: (group enriched, 35177.9 Intensity)
- ZNF445: (group enriched, 522616.8 Intensity)
- BACE2: (group enriched, 16193.6 Intensity)
- CMC4: (group enriched, 346719.1 Intensity)
- RASSF4: (group enriched, 109578.9 Intensity)
- UNG: (cell type enhanced, 5927118.3 Intensity)
- STX10: (cell type enhanced, 1063858.1 Intensity)
- LPO: (cell type enriched, 5801119.2 Intensity)
- TOM1: (cell type enhanced, 30830971.7 Intensity)
- SLC27A1: (cell type enhanced, 51666891.2 Intensity)
- SLC25A26: (cell type enhanced, 118694.2 Intensity)
- LINGO3: (cell type enhanced, 494398.2 Intensity)
- TNK1: (group enriched, 37946.9 Intensity)
- USP6NL: (group enriched, 474517.6 Intensity)
- PDE8B (phosphodiesterase 8B): (cell type enhanced, 1779518.5 Intensity)
- ETFBKMT: (cell type enriched, 8750239.5 Intensity)
- TFAP2C: (group enriched, 294096.7 Intensity)
- ATP7B: (cell type enhanced, 187625.7 Intensity)
- MRPL50: (cell type enhanced, 8431876.7 Intensity)
- MRPL21: (cell type enhanced, 19057574.6 Intensity)
- MECR: (cell type enhanced, 16874277.3 Intensity)
- ADIPOR1: (cell type enriched, 93140.6 Intensity)
- SLC2A4: (group enriched, 18501004.5 Intensity)
- PSCA: (cell type enriched, 81943.1 Intensity)
- USP43: (cell type enhanced, 850644.9 Intensity)
- MARS2 (methionyl-tRNA synthetase 2, mitochondrial): (group enriched, 11298737.0 Intensity)
- ELF3: (cell type enriched, 207324.5 Intensity)
- CDR2L: (group enriched, 752773.9 Intensity)
- PIWIL3: (group enriched, 3819054.0 Intensity)
- C4orf33: (cell type enhanced, 1371960.7 Intensity)
- ITGB4: (group enriched, 76810711.1 Intensity)
- MRPL58: (cell type enhanced, 18645444.3 Intensity)
- NTN1: (group enriched, 402122.6 Intensity)
- FBXO30: (cell type enhanced, 362717.5 Intensity)
- KIN: (cell type enhanced, 686602.1 Intensity)
- GDPGP1: (cell type enhanced, 8747781.4 Intensity)
- ATP1B1: (cell type enhanced, 1016667818.9 Intensity)
- WDR20: (cell type enhanced, 589555.0 Intensity)
- MICOS10: (cell type enhanced, 603356.4 Intensity)
- DVL1: (cell type enhanced, 331953.5 Intensity)
- CARD19: (cell type enhanced, 13721674.5 Intensity)
- PLEKHD1 (pleckstrin homology and coiled-coil domain containing D1): (group enriched, 1374809.8 Intensity)
- ATPSCKMT: (cell type enriched, 49384.0 Intensity)
- MYO19 (myosin XIX): (cell type enriched, 24592009.7 Intensity)
- RASEF: (cell type enriched, 62300.9 Intensity)
- KRT23: (cell type enriched, 94990892.3 Intensity)
- ESRRG: (group enriched, 2068782.7 Intensity)
- MRPL44: (cell type enhanced, 6123983.6 Intensity)
- CABLES1: (cell type enhanced, 741760.2 Intensity)
- NUDT22: (group enriched, 48406.9 Intensity)
- MRPL15: (cell type enhanced, 32694625.6 Intensity)
- SPEM3: (cell type enriched, 110451.4 Intensity)
- SNAI3: (cell type enriched, 4264859.9 Intensity)
- KCNK5: (cell type enriched, 64967.3 Intensity)
- KRT4: (group enriched, 4921722.4 Intensity)
- KRT71: (group enriched, 9721.6 Intensity)
- PDP1: (cell type enhanced, 29420430.8 Intensity)
- LRIG1: (cell type enhanced, 3497101.7 Intensity)
- USP54: (group enriched, 134096.3 Intensity)
- TMEM268: (cell type enriched, 3864512.3 Intensity)
- IGHV3-64D: (cell type enhanced, 90195960.4 Intensity)
- DSC2: (cell type enhanced, 17306995.9 Intensity)
- SLC25A52: (cell type enhanced, 494936.5 Intensity)
- PIGR (polymeric immunoglobulin receptor): (cell type enhanced, 36367385.0 Intensity)
- KRT74: (group enriched, 2200897.3 Intensity)
- GLA: (cell type enhanced, 17096119.3 Intensity)
